# YJL049W

Organism: Saccharomyces cerevisiae
Source: YeastEnrichr library PPI Hubs BioGRID 2018
Set type: interaction partners of the named gene

Genes (52):
BDF1, BUD27, CCR4, CRM1, DAD2, DHH1, DID4, END3, ERP3, ETP1, EXO84, HDA2, HEH2, HSK3, IST1, JNM1, KAR3, KIN3, LAM4, MPT5, MRP8, MUM2, NAB2, NDL1, NIP100,
NKP2, NNF1, NNF2, NOP53, NOT3, NUF2, PAC1, RPC19, SBP1, SLA2, SNF7, SPC110, SPC24, SPC72, SPR3, SRC1, SSD1, SSO1, STB2, TAF1, TEA1, TLG1, UBP2, VAM7, VPS4,
VTA1, YPL216W
